# TG(20:2n6/22:5(4Z,7Z,10Z,13Z,16Z)/20:4(5Z,8Z,11Z,14Z))

Organism: Homo sapiens
Source: Harmonizome dataset HMDB Metabolites of Enzymes
Set type: metabolite
Association: protein-metabolite associations by manual literature curation
Measurement: association by literature curation

Genes (34):
APOA1, APOA4, APOA5, APOB, APOC3, APOE, CD36, CEL, CES1, CETP, CPT1A, CPT1B, CPT2, DGAT1, DGAT2, LIPA, LIPC, LIPE, LIPF, LIPG, LPL, MGLL, MOGAT1, MOGAT2, MOGAT3,
MTTP, P4HB, PLB1, PNLIP, PNLIPRP1, PNLIPRP2, PNPLA3, PNPLA4, SLC27A1

Link: http://www.hmdb.ca/metabolites/HMDB53552
